MOSPD3 (Homo sapiens): relations recorded in curated interaction databases

MOSPD3 interacts with APEX1 (BioGRID) [PMID 28986522]; ARL13B (IntAct/BioGRID) [PMID 32296183]; ATP5PF (IntAct/BioGRID) [PMID 32296183]; CD79A (IntAct/BioGRID) [PMID 32296183]; FATE1 (IntAct/BioGRID) [PMID 32296183]; FNDC9 (IntAct/BioGRID) [PMID 32296183]; GPR152 (IntAct/BioGRID) [PMID 32296183]; HSD17B13 (IntAct/BioGRID) [PMID 32296183]; IER3IP1 (IntAct/BioGRID) [PMID 32296183]; KASH5 (IntAct/BioGRID) [PMID 32296183]; MFF (IntAct/BioGRID) [PMID 32296183]; MICAL1 (BioGRID) [PMID 33961781]; MILR1 (IntAct/BioGRID) [PMID 32296183]; PSCA (BioGRID) [PMID 32296183]; REEP4 (IntAct/BioGRID) [PMID 32296183]; RETREG3 (IntAct/BioGRID) [PMID 32296183]; RILPL1 (IntAct/BioGRID) [PMID 32296183]; RNASE10 (BioGRID) [PMID 33961781]; SAR1A (IntAct/BioGRID) [PMID 32296183]; TMPRSS2 (IntAct/BioGRID) [PMID 32296183]; TSN (BioGRID) [PMID 33961781]; VPS33B (BioGRID) [PMID 33961781]; WDR45 (BioGRID) [PMID 33961781].